GO term: protein localization to presynapse
Species: Mus musculus
Database: Gene Ontology annotations
Description: A process in which a protein is transported to, or maintained in, a location within a presynapse.
Identifier: GO:1905383
Synonyms: protein localisation in presynapse; protein localisation to presynapse; protein localization in presynapse; recruitment of presynaptic proteins
Parent terms: is a protein localization to synapse
Child terms with annotated genes: anterograde axonal protein transport (9)
Aspect: biological process
Evidence codes: IMP mutant phenotype

Genes annotated directly (1):
- Mecp2 (methyl CpG binding protein 2): involved in, IMP (occurs in dentate gyrus; has input Bloc1s6) PMID:23750231

Further genes annotated to more specific terms (9):
Kif5a, Mapk8ip3, Map1a, Neto1, Kif5c, Kif5b, Hspb1, Rab27b, Dlg2
